Organism: Rattus norvegicus
Source: Rat Genome Database, Mammalian Phenotype annotations

Genes whose perturbation gives this phenotype (10):
- Ube3a (ubiquitin protein ligase E3A): PMID:32066685
- Gad1 (glutamate decarboxylase 1): PMID:33293518
- Pink1 (PTEN induced kinase 1): PMID:24969022
- Pax6 (paired box 6): PMID:21203536
- Cacna1c (calcium voltage-gated channel subunit alpha1 C): PMID:30902660
- Cplx1 (complexin 1): PMID:31875236
- Adcy3 (adenylate cyclase 3): PMID:39632398
- Drd1 (dopamine receptor D1): PMID:27483345
- Park7 (Parkinsonism associated deglycase): PMID:24969022
- Slc9a6 (solute carrier family 9 member A6): PMID:34928329

Phenotype: decreased vertical activity
lesser than average time spent jumping or rearing
Identifier: MP:0002757
Synonyms: reduced activity in rearing test; reduced activity in vertical open field test; reduced rearing; reduced reconnoitering behavior; reduced reconnoitering behaviour; reduced vertical activity
Parent terms: is a abnormal vertical activity; is a hypoactivity
